# UDP-glucosylation

Organism: Dictyostelium discoideum
Source: Gene Ontology annotations
Aspect: biological process
Evidence codes: IEA electronic annotation

The covalent attachment of a UDP-glucose residue to a substrate molecule.

Genes annotated directly (1):
- ggtA (UDP-glucose glycoprotein alpha-glucosyltransferase): involved in, IEA

Identifier: GO:0097359
Parent terms: is a UDP-alpha-D-glucose metabolic process
